Organism: Homo sapiens
Source: Harmonizome dataset Tabula Sapiens Gene-Cell Associations
Set type: cell type
Association: gene-cell type associations by differential expression of gene across cell types
Measurement: gene expression by RNA-seq

Genes (100):
- GNLY (granulysin)
- FGFBP2 (fibroblast growth factor binding protein 2)
- NKG7 (natural killer cell granule protein 7)
- GZMB (granzyme B)
- KLRF1 (killer cell lectin like receptor F1)
- NMUR1 (neuromedin U receptor 1)
- GZMH (granzyme H)
- KLRD1 (killer cell lectin like receptor D1)
- CTSW (cathepsin W)
- SH2D1B (SH2 domain containing 1B)
- CX3CR1 (C-X3-C motif chemokine receptor 1)
- GZMA (granzyme A)
- S1PR5 (sphingosine-1-phosphate receptor 5)
- SAMD3 (sterile alpha motif domain containing 3)
- ASCL2 (achaete-scute family bHLH transcription factor 2)
- PTGDR (prostaglandin D2 receptor)
- CST7 (cystatin F)
- CD247 (CD247 molecule)
- CLIC3 (CLIC family member 3)
- TTN (titin)
- PRPS2 (phosphoribosyl pyrophosphate synthetase 2)
- SPON2 (spondin 2)
- TPM1 (tropomyosin 1)
- PEBP4 (phosphatidylethanolamine binding protein 4)
- SYNPO2L (synaptopodin 2 like)
- NEFH (neurofilament heavy chain)
- CACNA2D2 (calcium voltage-gated channel auxiliary subunit alpha2delta 2)
- NRL (neural retina leucine zipper)
- HBA1 (hemoglobin subunit alpha 1)
- AMY2B (amylase alpha 2B)
- CEL (carboxyl ester lipase)
- KLK1 (kallikrein 1)
- CTRL (chymotrypsin like)
- CSTB (cystatin B)
- SLC8A1 (solute carrier family 8 member A1)
- RAB11FIP3 (RAB11 family interacting protein 3)
- CTRC (chymotrypsin C)
- GATM (glycine amidinotransferase)
- TKTL1 (transketolase like 1)
- GHRL (ghrelin and obestatin prepropeptide)
- TMIGD2 (transmembrane and immunoglobulin domain containing 2)
- APOA1 (apolipoprotein A1)
- LPCAT1 (lysophosphatidylcholine acyltransferase 1)
- CRYZ (crystallin zeta)
- MLLT11 (MLLT11 transcription factor 7 cofactor)
- NEBL (nebulette)
- APOC1 (apolipoprotein C1)
- SLC25A4 (solute carrier family 25 member 4)
- GNMT (glycine N-methyltransferase)
- CNFN (cornifelin)
- TTC38 (tetratricopeptide repeat domain 38)
- LAPTM4B (lysosomal protein transmembrane 4 beta)
- PKIA (cAMP-dependent protein kinase inhibitor alpha)
- AKR1B1 (aldo-keto reductase family 1 member B)
- HOPX (HOP homeobox)
- PFKP (phosphofructokinase, platelet)
- EMC10 (ER membrane protein complex subunit 10)
- PLA2G1B (phospholipase A2 group IB)
- LYG1 (lysozyme g1)
- CRX (cone-rod homeobox)
- ALDOB (aldolase, fructose-bisphosphate B)
- TBX21 (T-box transcription factor 21)
- KRT81 (keratin 81)
- PRSS3 (serine protease 3)
- ALDH1B1 (aldehyde dehydrogenase 1 family member B1)
- CMBL (carboxymethylenebutenolidase homolog)
- CRYL1 (crystallin lambda 1)
- SLC16A4 (solute carrier family 16 member 4)
- FCRL6 (Fc receptor like 6)
- SLC3A1 (solute carrier family 3 member 1)
- TSPAN2 (tetraspanin 2)
- ISYNA1 (inositol-3-phosphate synthase 1)
- FADS2 (fatty acid desaturase 2)
- GCHFR (GTP cyclohydrolase I feedback regulator)
- PPP1R12B (protein phosphatase 1 regulatory subunit 12B)
- FDX1 (ferredoxin 1)
- RBPMS2 (RNA binding protein, mRNA processing factor 2)
- C1QB (complement C1q B chain)
- NKX3-1 (NK3 homeobox 1)
- SNTA1 (syntrophin alpha 1)
- SPINK1 (serine peptidase inhibitor Kazal type 1)
- TFR2 (transferrin receptor 2)
- WNT5B (Wnt family member 5B)
- IMPG2 (interphotoreceptor matrix proteoglycan 2)
- ILDR2 (immunoglobulin like domain containing receptor 2)
- TMOD1 (tropomodulin 1)
- AK5 (adenylate kinase 5)
- CPB1 (carboxypeptidase B1)
- SPX (spexin hormone)
- SERPINE2 (serpin family E member 2)
- MDH1 (malate dehydrogenase 1)
- MYOM2 (myomesin 2)
- SOX12 (SRY-box transcription factor 12)
- PSAT1 (phosphoserine aminotransferase 1)
- SERPINC1 (serpin family C member 1)
- SLCO4C1 (solute carrier organic anion transporter family member 4C1)
- DACT3 (dishevelled binding antagonist of beta catenin 3)
- PRSS27 (serine protease 27)
- CCDC28B (coiled-coil domain containing 28B)
- SC5D (sterol-C5-desaturase)

Gene set: Pancreas-nk cell
nk cell from pancreas associated with CL_0000623 (Tabula Sapiens)
